Organism: Homo sapiens
Source: DSigDB
Evidence: PubChem bioassay activity

Targets (1):
- EHMT2 (euchromatic histone lysine methyltransferase 2): Potency 14.1254 uM

Compound: 2-Aminoethanethiol
